Q29R40
Drosophila melanogaster, GTRD 18.06

Method: at least one ChIP-seq meta-cluster of the factor in the promoter, -1000 to +100 bp from the transcription start site

Bound genes (575):
vtd, Ip259, Sec23, asRNA:CR44962, CG14762, CG14339, kek4, His-Psi:CR33805, AGO3, RpL15, Tim17b, Dap160, lace, Frl, PlexB, velo, SCCRO4, wrd, GlcAT-S, Utx, CG14645, CG12547, Slip1, CG8839, Fis1,
snoRNA:229, CycT, snoRNA:Me18S-A469, dmpd, stl, CG6621, mRpS7, asRNA:CR43425, CG18011, mys, Dbp80, beat-Ia, CG3777, CG11929, Remo, enok, U2af50, vap, l(3)73Ah, mir-4981, CG17883, term, Rpn10, GCS2alpha, Sgt1,
Maf1, Nubpl, Vps11, Su(dx), Unc-76, numb, MED10, Vsx2, asRNA:CR43467, Polr2F, cact, CG34253, CG30161, trbd, Tim23, CG17683, CG11608, CG10466, CG14795, 4E-T, HtrA2, asRNA:CR45895, cib, Myo31DF, lectin-22C,
tho2, Lamp1, Mondo, Slmap, CG3107, dachs, Mfe2, CG18659, CG4853, snoRNA:Psi28S-3342, CG13806, Duba, car, Set2, CG10026, RpS30, Tpr2, RabGGTa, Rad23, CG12236, Ubr1, CG8249, bun, pths, AGO1,
Naxe, CG9902, unc-5, bug, lncRNA:CR44809, CG9175, Tfb1, Cadps, Agpat4, Ephrin, DIP1, CG10445, snoRNA:185, FBgn0058178, Pgk, Hydr1, CG40191, AlaRS-m, pre-mod(mdg4)-O, Diap2, Adf1, CG6465, Chi, CG17681, kibra,
ova, ppk29, T48, dre4, FBgn0037636, Vha55, CG1998, snoRNA:Me18S-C419, Alg-2, Tm1, CG3407, CG6153, CG4970, CYLD, RpL21, Snx27, spoon, dco, mIF2, Sfxn2, Hers, Svil, CG4119, Amph, CG3847,
lncRNA:CR44441, eEF5, Nse4, CG12698, CG4455, eRF1, Rnp4F, lncRNA:CR44994, NFAT, sca, Ilk, lncRNA:CR42646, Zip102B, chif, Crk, RpL10, Dis3, CG31998, CG1677, Mob4, ecd, PlexA, CG10417, raw, CG41128,
Grip84, CSN6, CG9988, Rab26, CG4293, S6KL, CG33169, Serinc, Socs36E, Rnf11, cno, CG33170, REPTOR-BP, vlc, Sirt4, CG5676, eag, CG5674, dmt, PhKgamma, RpL38, CaMKI, gw, lncRNA:CR44712, Rpn1,
CG4502, MED26, tRNA:Val-AAC-2-2, fal, Nipped-A, CG33155, lds, CG17528, Ppt2, CG3040, solo, Mitofilin, Hml, CG17493, CG8176, nudC, fs(1)h, Clamp, GstO1, CG15536, CG5056, Chchd2, CG15517, form3, RpS15Aa,
ATPsynO, zpg, foi, Rubicon, Hyls1, CG6073, PDCD-5, Src64B, sncRNA:430t, TfIIB, mago, Mgtor, CG31141, CG3808, Spf30, RpL5, Spf45, CG33941, Cdk2, CG8765, mRpL35, MFS17, mRpL53, 14-3-3epsilon, CG4678,
Hcf, MESR6, CG8202, PolI, mRpL13, Nup44A, CdGAPr, Spt20, chn, Rsf1, CG40045, Nacalpha, P5cr-2, Tmtc3, lncRNA:CR43242, muc, CG9667, Kdm3, Lint-1, tRNA:Thr-AGT-1-4, CG31776, CG7227, Mrm2, snoRNA:Me28S-U2134a, CG12535,
Golgin97, Snx3, Taf3, CG4364, cnn, Gprk1, FBgn0035707, CG5721, ana3, asRNA:CR46070, Spec2, tRNA:Glu-TTC-1-4, CG17841, Arpc5, me31B, d4, cta, Sxl, CG17486, tsr, CG14464, lncRNA:CR41257, Dph4, wap, CG42788,
CG3609, Pomp, CG7692, Arl8, Sar1, AP-1sigma, CG42832, Pif1, TfIIS, lncRNA:CR43765, tefu, lncRNA:CR44415, CG2691, ND-MLRQ, CkIIbeta, inc, bib, lncRNA:CR44440, Tbcc, pre-mod(mdg4)-AA, CG13484, Cals, Der-1, lncRNA:CR43130, oc,
Usp16-45, CG15390, alpha-Man-IIb, mthl1, Abcd1, IleRS, emb, CG15747, CheB93b, SNRPG, pho, Usp2, tRNA:Val-AAC-2-1, CCT4, THADA, mRpL47, mthl15, CG42748, Usp7, fy, ph-d, CCT2, CG6961, OXA1L, CG13096,
Ulp1, Fib, RpL22, Rrp42, ReepB, rl, frj, PMCA, CG30020, PolQ, CG13921, noi, Chd3, fax, snoRNA:hts-a, sxc, CG1344, HDAC1, Gmppb, CG6966, CG11362, Arl2, Cdk1, MED4, Rab2,
CG16903, fl(2)d, CycB, snoRNA:Psi28S-2562, asRNA:CR45009, RpS3A, CG33217, Ugt316A1, Galphaq, Eh, Sin3A, CG13896, Myo81F, FBgn0004364, nxf4, CG6766, SmD1, FBgn0039959, Not1, CG3918, CG10602, enc, CG6592, Tis11, asRNA:CR46005,
FBgn0052226, sei, His2A:CG33865, asRNA:CR44031, Ran, Gen, lncRNA:CR44773, unc, RhoU, CG13949, Alg3, FBgn0261014, Trmt112, pre-mod(mdg4)-N, htk, Oda, CG10011, arr, SdhBL, GluProRS, CG17490, CG12081, ACC, CtsL4, Gbeta76C,
Cul1, Hem, hppy, RNASEK, Bicra, ClpP, CG11779, lectin-24Db, MAN1, Vrp1, lncRNA:CR33963, lncRNA:CR44966, mRpL11, HP1D3csd, Sry-delta, GlnRS, Rpn6, mei-S332, pros, CG42340, CG3085, RpS20, Rrp5, CG12159, retm,
Dpit47, CG17068, CG10465, Gnptab, RFeSP, Ire1, CG32679, Gabat, FBgn0259979, MTA1-like, crc, dpr2, Prosbeta1, RpL13A, SmD3, tun, Nt5c, CG12567, mir-995, vig, Sirup, sowah, vas, Nnk, RIOK2,
CG7156, lncRNA:CR45181, Pc, Hsc70-4, CG5823, CaMKII, RpS5a, ave, Appl, CG13531, Dyrk3, sba, nanos, asRNA:CR43470, Dlg5, CG17271, CG40228, eEF1delta, M1BP, Rbbp5, PIG-Q, CG41099, Gyf, Scsalpha1, CG10395,
CG13339, CG17065, Flacc, Tailor, CG1416, asRNA:CR44368, Top2, hrm, CG6094, Srp54k, pan, anne, CG11263, VhaAC45, lobo, RpS27A, Fitm, UQCR-11, CG9577, TfIIEalpha, Arl4, Dscam1, beta-PheRS, CG31279, MED21,
CG15445, Gp150, ro, unk, Haspin, mir-4942, CG8861, snoRNA:Me28S-U2134b, bdg, CG7744, Tom20, CkIIalpha, CG9674, sw, Top1, Art7, step, betaTub56D, CG41378, CG45086, CG33062, Ptp69D, Arf4, COX7A, CG9776,
px, Atpalpha, Septin4, Bug22, CG2059, RpL23, PolrMT, Vha26, CG9030, ND-49, Phf7, eIF4B, bel, snoRNA:Psi18S-1295, mRpL4, gek, CG9171, CG15482, ND-AGGG, alpha-Cat, MsrA, Cul5, Tasp1, CG13029, ewg
